# Small Intestine - Terminal Ileum Female 20-29

Organism: Homo sapiens
Source: Enrichr library GTEx Tissues V8 2023
Set type: genes expressed above or below average in a tissue or tissue sample
Resource: https://gtexportal.org/home/

Up-regulated or higher (100):
- ACSL5 (acyl-CoA synthetase long chain family member 5)
- ADAM28 (ADAM metallopeptidase domain 28)
- ADAMDEC1 (ADAM like decysin 1)
- ADGRG7 (adhesion G protein-coupled receptor G7)
- AIM2 (absent in melanoma 2)
- ALPI (alkaline phosphatase, intestinal)
- ANXA13 (annexin A13)
- APOA4 (apolipoprotein A4)
- APOBEC1 (apolipoprotein B mRNA editing enzyme catalytic subunit 1)
- BANK1 (B cell scaffold protein with ankyrin repeats 1)
- BLK (BLK proto-oncogene, Src family tyrosine kinase)
- BMF (Bcl2 modifying factor)
- BTNL3 (butyrophilin like 3)
- C11orf86 (chromosome 11 open reading frame 86)
- C17orf78 (chromosome 17 open reading frame 78)
- CCL25 (C-C motif chemokine ligand 25)
- CCR6 (C-C motif chemokine receptor 6)
- CCR9 (C-C motif chemokine receptor 9)
- CD1C (CD1c molecule)
- CD1D (CD1d molecule)
- CEACAM18 (CEA cell adhesion molecule 18)
- CLDN15 (claudin 15)
- CLDN2 (claudin 2)
- CR2 (complement C3d receptor 2)
- CTLA4 (cytotoxic T-lymphocyte associated protein 4)
- CXCR5 (C-X-C motif chemokine receptor 5)
- DEFA5 (defensin alpha 5)
- DEFA6 (defensin alpha 6)
- DERL3 (derlin 3)
- DGAT1 (diacylglycerol O-acyltransferase 1)
- DMBT1 (deleted in malignant brain tumors 1)
- ESPNL (espin like)
- FABP2 (fatty acid binding protein 2)
- FABP6 (fatty acid binding protein 6)
- FAM177B (family with sequence similarity 177 member B)
- FCMR (Fc mu receptor)
- FCRL1 (Fc receptor like 1)
- FCRL2 (Fc receptor like 2)
- FCRL3 (Fc receptor like 3)
- FCRL4 (Fc receptor like 4)
- FOXP3 (forkhead box P3)
- GPR171 (G protein-coupled receptor 171)
- GPR82 (G protein-coupled receptor 82)
- HKDC1 (hexokinase domain containing 1)
- HLA-DOB (major histocompatibility complex, class II, DO beta)
- HNF4G (hepatocyte nuclear factor 4 gamma)
- ICOS (inducible T cell costimulator)
- IL24 (interleukin 24)
- IL2RA (interleukin 2 receptor subunit alpha)
- IL7R (interleukin 7 receptor)
- IRF8 (interferon regulatory factor 8)
- ITLN2 (intelectin 2)
- KCNJ13 (potassium inwardly rectifying channel subfamily J member 13)
- KLHL6 (kelch like family member 6)
- LRRC66 (leucine rich repeat containing 66)
- MADCAM1 (mucosal vascular addressin cell adhesion molecule 1)
- MALRD1 (MAM and LDL receptor class A domain containing 1)
- MMP12 (matrix metallopeptidase 12)
- MOGAT3 (monoacylglycerol O-acyltransferase 3)
- MS4A10 (membrane spanning 4-domains A10)
- MTTP (microsomal triglyceride transfer protein)
- MUC3A (mucin 3A, cell surface associated)
- MYO1A (myosin IA)
- MYRFL (myelin regulatory factor like)
- NLRC3 (NLR family CARD domain containing 3)
- NLRP6 (NLR family pyrin domain containing 6)
- OLFM4 (olfactomedin 4)
- P2RX5 (purinergic receptor P2X 5)
- PARP15 (poly(ADP-ribose) polymerase family member 15)
- PLA2G2D (phospholipase A2 group IID)
- PLCB3 (phospholipase C beta 3)
- RBP2 (retinol binding protein 2)
- REG4 (regenerating family member 4)
- RETNLB (resistin like beta)
- SCML4 (Scm polycomb group protein like 4)
- SI (sucrase-isomaltase)
- SIRPG (signal regulatory protein gamma)
- SLC10A2 (solute carrier family 10 member 2)
- SLC25A53 (solute carrier family 25 member 53)
- SLC28A2 (solute carrier family 28 member 2)
- SLC5A9 (solute carrier family 5 member 9)
- SLC6A19 (solute carrier family 6 member 19)
- SLFN14 (schlafen family member 14)
- SOAT2 (sterol O-acyltransferase 2)
- SPINK4 (serine peptidase inhibitor Kazal type 4)
- TIFAB (TIFA inhibitor)
- TIGIT (T cell immunoreceptor with Ig and ITIM domains)
- TM4SF20 (transmembrane 4 L six family member 20)
- TM6SF2 (transmembrane 6 superfamily member 2)
- TMEM253 (transmembrane protein 253)
- TRPM5 (transient receptor potential cation channel subfamily M member 5)
- TTC24 (tetratricopeptide repeat domain 24)
- TXK (TXK tyrosine kinase)
- UGT1A5 (UDP glucuronosyltransferase family 1 member A5)
- VIL1 (villin 1)
- VPREB3 (V-set pre-B cell surrogate light chain 3)
- ZNF101 (zinc finger protein 101)
- ZNF107 (zinc finger protein 107)
- ZNF80 (zinc finger protein 80)
- ZNF831 (zinc finger protein 831)
